# Thrombomodulin-related bleeding disorder

Organism: Homo sapiens
Source: Orphanet rare diseases and associated genes

A rare genetic coagulation disorder characterized by marked bleeding tendency and posttraumatic bleeding with easy bruising, soft tissue and muscle bleeding, hemarthroses, and menorrhagia due to an increase of soluble thrombomodulin in plasma with subsequent protein C activation and reduction of thrombin generation within a potential thrombus. Abnormal laboratory findings include markedly elevated plasma thrombomodulin, reduced prothrombin consumption, and decreased thrombin generation.

Associated genes (1):
- THBD (thrombomodulin): disease-causing germline mutation(s) (gain of function), PMID:25049278 PMID:25564403

Identifier: ORPHA:436169
Parent terms: is a Rare hemorrhagic disorder due to a constitutional coagulation factors defect
